# increased fibroblast proliferation

Organism: Mus musculus
Source: Mouse Genome Informatics, Mammalian Phenotype annotations of single-gene genotypes

greater the expansion rate of a fibroblast cell population by cell division

Genes whose perturbation gives this phenotype (42):
- Acp1 (acid phosphatase 1, soluble): Acp1<tm1Lex>/Acp1<tm1Lex>
- Cacybp (calcyclin binding protein): Cacybp<GT(OST39970)Lex>/Cacybp<GT(OST39970)Lex> PMID:16413921
- Cbx7 (chromobox 7): Cbx7<tm1Afus>/Cbx7<tm1Afus> PMID:22214847
- Ccdc80 (coiled-coil domain containing 80): Ccdc80<tm1Ppal>/Ccdc80<tm1Ppal> PMID:25497869; Ccdc80<tm1Ppal>/Ccdc80<+> PMID:25497869
- Cdkn1a (cyclin dependent kinase inhibitor 1A): Cdkn1a<tm1Led>/Cdkn1a<tm1Led> PMID:10508513
- Cdkn2a (cyclin dependent kinase inhibitor 2A): Cdkn2a<tm1Cjs>/Cdkn2a<tm1Cjs> PMID:9393858; Cdkn2a<tm1Rdp>/Cdkn2a<tm1Rdp> PMID:8620534
- Cdkn2b (cyclin dependent kinase inhibitor 2B): Cdkn2b<tm1Bbd>/Cdkn2b<tm1Bbd> PMID:10880462
- Col17a1 (collagen, type XVII, alpha 1): Col17a1<tm1Tiin>/Col17a1<tm1Tiin> PMID:25310407
- Dok1 (docking protein 1): Dok1<tm1Ppp>/Dok1<tm1Ppp> PMID:11489947
- Fbxo4 (F-box protein 4): Fbxo4<tm1.1Jadi>/Fbxo4<tm1.1Jadi> PMID:21911473
- Fdxr (ferredoxin reductase): Fdxr<tm1Xch>/Fdxr<+> PMID:28747430
- Fgfr3 (fibroblast growth factor receptor 3): Fgfr3<tm4.1Cxd>/Fgfr3<+> PMID:10861287
- Gadd45a (growth arrest and DNA-damage-inducible 45 alpha): Gadd45a<tm1Ajf>/Gadd45a<tm1Ajf> PMID:10508513
- Hint1 (histidine triad nucleotide binding protein 1): Hint1<tm1Ibw>/Hint1<tm1Ibw> PMID:12810953
- Hmgn1 (high mobility group nucleosomal binding domain 1): Hmgn1<tm1Mbus>/Hmgn1<tm1Mbus> PMID:16061652
- Hsd11b1 (hydroxysteroid 11-beta dehydrogenase 1): Hsd11b1<tm1a(KOMP)Wtsi>/Hsd11b1<tm1a(KOMP)Wtsi> PMID:24667799; Hsd11b1<tm1a(KOMP)Wtsi>/Hsd11b1<+> PMID:24667799
- Htatip2 (HIV-1 Tat interactive protein 2): Htatip2<tm1Hx>/Htatip2<tm1Hx> PMID:14695192; Htatip2<tm1Hx>/Htatip2<+> PMID:14695192
- Ing1 (inhibitor of growth family, member 1): Ing1<Gt(OST206270)Lex>/Ing1<Gt(OST206270)Lex> PMID:17332334; Ing1<Gt(F066C08)Irpa>/Ing1<Gt(F066C08)Irpa> PMID:17693408
- Ip6k2 (inositol hexaphosphate kinase 2): Ip6k2<tm1Dlin>/Ip6k2<tm1Dlin> PMID:19430495
- Lats1 (large tumor suppressor): Lats1<tm1Noj>/Lats1<tm1Noj> PMID:23230145
- Lum (lumican): Lum<tm1Chak>/Lum<tm1Chak> PMID:15051477
- Mdm2 (MDM2 proto-oncogene): Mdm2<tm3.1Glo>/Mdm2<tm3.1Glo> PMID:20832750
- Ndrg2 (N-myc downstream regulated gene 2): Ndrg2<tm1Kmori>/Ndrg2<tm1Kmori> PMID:24569712; Ndrg2<tm1Kmori>/Ndrg2<+> PMID:24569712
- Nono (non-POU-domain-containing, octamer binding protein): Nono<Gt(YHA266)Byg>/Y PMID:23267082; Nono<Gt(YHA266)Byg>/Y PMID:31634484
- Nupr1 (nuclear protein transcription regulator 1): Nupr1<tm1Jlio>/Nupr1<tm1Jlio> PMID:11896600
- Pak2 (p21 (RAC1) activated kinase 2): Pak2<tm1.1Rjak>/Pak2<tm1.1Rjak> PMID:21499899
- Patz1 (POZ (BTB) and AT hook containing zinc finger 1): Patz1<tm1Pchi>/Patz1<+> PMID:22886576
- Pcbp4 (poly(rC) binding protein 4): Pcbp4<Gt(D136D11)Wrst>/Pcbp4<Gt(D136D11)Wrst> PMID:26915821
- Pdgfra (platelet derived growth factor receptor, alpha polypeptide): Pdgfra<tm12.1Sor>/Pdgfra<+> PMID:19217431; Pdgfra<tm13.1Sor>/Pdgfra<+> PMID:19217431
- Phf14 (PHD finger protein 14): Phf14<tm1Take>/Phf14<tm1Take> PMID:22730381
- Pml (promyelocytic leukemia): Pml<tm1Ppp>/Pml<tm1Ppp> PMID:9488655
- Rangrf (RAN guanine nucleotide release factor): Rangrf<tm1.1Tke>/Rangrf<tm1.1Tke> PMID:35533905
- Rb1 (RB transcriptional corepressor 1): Rb1<tm1Tyj>/Rb1<tm1Tyj> PMID:16449662; Rb1<tm1Dwg>/Rb1<tm1Dwg> PMID:16449662
- Rbl1 (RB transcriptional corepressor like 1): Rbl1<tm1Mru>/Rbl1<tm1Mru> PMID:9819431; Rbl1<tm3.1Jsag>/Rbl1<tm3.1Jsag> PMID:20585628
- Ski (ski proto-oncogene): Ski<tm1Cco>/Ski<tm1Cco> PMID:11781823; Ski<tm1Cco>/Ski<+> PMID:11781823
- Sulf1 (sulfatase 1): Sulf1<tm1Clrm>/Sulf1<tm1Clrm> PMID:16901266
- Sulf2 (sulfatase 2): Sulf2<tm1Clrm>/Sulf2<tm1Clrm> PMID:16901266
- Taf4 (TATA-box binding protein associated factor 4): Taf4<tm1.1Idvd>/Taf4<tm1.1Idvd> PMID:16015375
- Tnf (tumor necrosis factor): Tnf<tm2Gkl>/Tnf<+> PMID:29618659
- Trp53 (transformation related protein 53): Trp53<tm1Brd>/Trp53<tm1Brd> PMID:10508513; Trp53<tm1Tyj>/Trp53<tm1Tyj> PMID:15607981; Trp53<tm3.1Glo>/Trp53<+> PMID:15607981; 8 more
- Usp11 (ubiquitin specific peptidase 11): Usp11<tm1Tac>/Y PMID:30733438
- Vcl (vinculin): Vcl<tm1Eda>/Vcl<tm1Eda> PMID:9486805

Identifier: MP:0011703
Parent terms: is a increased cell proliferation; is a abnormal fibroblast proliferation
